Organism: Homo sapiens
Source: GTRD 20.06 (part 6 of 12)
Method: at least one ChIP-seq meta-cluster of the factor in the promoter, -1000 to +100 bp from the transcription start site

Bound genes, continued:
ENSG00000258071 ENSG00000258072 ENSG00000258074 ENSG00000258082 ENSG00000258090 ENSG00000258101 ENSG00000258114 ENSG00000258117 ENSG00000258120 ENSG00000258128 ENSG00000258130 ENSG00000258168 ENSG00000258186 ENSG00000258197 ENSG00000258224 ENSG00000258230 ENSG00000258233 ENSG00000258253 ENSG00000258256 ENSG00000258271 ENSG00000258278 ENSG00000258284 ENSG00000258285 ENSG00000258290 ENSG00000258300
ENSG00000258311 ENSG00000258325 ENSG00000258352 ENSG00000258359 ENSG00000258373 ENSG00000258376 ENSG00000258380 ENSG00000258384 ENSG00000258399 ENSG00000258402 ENSG00000258404 ENSG00000258408 ENSG00000258411 ENSG00000258415 ENSG00000258417 ENSG00000258425 ENSG00000258440 ENSG00000258445 ENSG00000258446 ENSG00000258457 ENSG00000258461 ENSG00000258463 ENSG00000258465 ENSG00000258466 ENSG00000258469
ENSG00000258474 ENSG00000258476 ENSG00000258482 ENSG00000258491 ENSG00000258504 ENSG00000258507 ENSG00000258509 ENSG00000258511 ENSG00000258524 ENSG00000258531 ENSG00000258536 ENSG00000258538 ENSG00000258539 ENSG00000258560 ENSG00000258565 ENSG00000258568 ENSG00000258569 ENSG00000258570 ENSG00000258582 ENSG00000258592 ENSG00000258595 ENSG00000258605 ENSG00000258611 ENSG00000258615 ENSG00000258620
ENSG00000258623 ENSG00000258633 ENSG00000258636 ENSG00000258638 ENSG00000258645 ENSG00000258647 ENSG00000258648 ENSG00000258653 ENSG00000258655 ENSG00000258656 ENSG00000258657 ENSG00000258658 ENSG00000258665 ENSG00000258666 ENSG00000258668 ENSG00000258671 ENSG00000258674 ENSG00000258677 ENSG00000258679 ENSG00000258689 ENSG00000258691 ENSG00000258704 ENSG00000258711 ENSG00000258728 ENSG00000258734
ENSG00000258737 ENSG00000258741 ENSG00000258743 ENSG00000258748 ENSG00000258752 ENSG00000258754 ENSG00000258759 ENSG00000258777 ENSG00000258785 ENSG00000258790 ENSG00000258793 ENSG00000258802 ENSG00000258805 ENSG00000258806 ENSG00000258813 ENSG00000258829 ENSG00000258851 ENSG00000258863 ENSG00000258870 ENSG00000258881 ENSG00000258887 ENSG00000258895 ENSG00000258917 ENSG00000258924 ENSG00000258935
ENSG00000258941 ENSG00000258955 ENSG00000258956 ENSG00000258957 ENSG00000258959 ENSG00000258963 ENSG00000258967 ENSG00000258981 ENSG00000258982 ENSG00000258989 ENSG00000258990 ENSG00000258999 ENSG00000259003 ENSG00000259010 ENSG00000259020 ENSG00000259021 ENSG00000259023 ENSG00000259031 ENSG00000259050 ENSG00000259053 ENSG00000259054 ENSG00000259059 ENSG00000259060 ENSG00000259066 ENSG00000259068
ENSG00000259079 ENSG00000259080 ENSG00000259088 ENSG00000259096 ENSG00000259098 ENSG00000259100 ENSG00000259108 ENSG00000259115 ENSG00000259121 ENSG00000259130 ENSG00000259132 ENSG00000259137 ENSG00000259144 ENSG00000259148 ENSG00000259155 ENSG00000259157 ENSG00000259161 ENSG00000259164 ENSG00000259171 ENSG00000259191 ENSG00000259195 ENSG00000259205 ENSG00000259208 ENSG00000259215 ENSG00000259217
ENSG00000259221 ENSG00000259227 ENSG00000259229 ENSG00000259231 ENSG00000259235 ENSG00000259238 ENSG00000259239 ENSG00000259242 ENSG00000259246 ENSG00000259251 ENSG00000259257 ENSG00000259265 ENSG00000259269 ENSG00000259273 ENSG00000259275 ENSG00000259279 ENSG00000259280 ENSG00000259285 ENSG00000259288 ENSG00000259296 ENSG00000259315 ENSG00000259316 ENSG00000259319 ENSG00000259337 ENSG00000259338
ENSG00000259339 ENSG00000259340 ENSG00000259341 ENSG00000259342 ENSG00000259346 ENSG00000259347 ENSG00000259348 ENSG00000259349 ENSG00000259350 ENSG00000259353 ENSG00000259354 ENSG00000259357 ENSG00000259358 ENSG00000259363 ENSG00000259367 ENSG00000259370 ENSG00000259372 ENSG00000259374 ENSG00000259375 ENSG00000259380 ENSG00000259404 ENSG00000259405 ENSG00000259409 ENSG00000259424 ENSG00000259433
ENSG00000259434 ENSG00000259441 ENSG00000259459 ENSG00000259461 ENSG00000259464 ENSG00000259467 ENSG00000259474 ENSG00000259475 ENSG00000259493 ENSG00000259498 ENSG00000259515 ENSG00000259521 ENSG00000259522 ENSG00000259529 ENSG00000259531 ENSG00000259532 ENSG00000259545 ENSG00000259546 ENSG00000259555 ENSG00000259557 ENSG00000259564 ENSG00000259572 ENSG00000259577 ENSG00000259579 ENSG00000259580
ENSG00000259581 ENSG00000259585 ENSG00000259589 ENSG00000259591 ENSG00000259592 ENSG00000259595 ENSG00000259603 ENSG00000259609 ENSG00000259621 ENSG00000259630 ENSG00000259632 ENSG00000259635 ENSG00000259641 ENSG00000259650 ENSG00000259657 ENSG00000259665 ENSG00000259669 ENSG00000259675 ENSG00000259685 ENSG00000259687 ENSG00000259695 ENSG00000259699 ENSG00000259700 ENSG00000259707 ENSG00000259709
ENSG00000259712 ENSG00000259717 ENSG00000259720 ENSG00000259725 ENSG00000259734 ENSG00000259738 ENSG00000259753 ENSG00000259755 ENSG00000259784 ENSG00000259788 ENSG00000259799 ENSG00000259826 ENSG00000259827 ENSG00000259838 ENSG00000259843 ENSG00000259848 ENSG00000259856 ENSG00000259863 ENSG00000259867 ENSG00000259906 ENSG00000259910 ENSG00000259917 ENSG00000259923 ENSG00000259924 ENSG00000259929
ENSG00000259943 ENSG00000259950 ENSG00000259953 ENSG00000259970 ENSG00000259983 ENSG00000259984 ENSG00000259990 ENSG00000259996 ENSG00000260000 ENSG00000260005 ENSG00000260007 ENSG00000260012 ENSG00000260018 ENSG00000260031 ENSG00000260033 ENSG00000260036 ENSG00000260051 ENSG00000260057 ENSG00000260081 ENSG00000260082 ENSG00000260093 ENSG00000260101 ENSG00000260103 ENSG00000260123 ENSG00000260131
ENSG00000260148 ENSG00000260152 ENSG00000260156 ENSG00000260165 ENSG00000260170 ENSG00000260173 ENSG00000260174 ENSG00000260186 ENSG00000260188 ENSG00000260209 ENSG00000260213 ENSG00000260219 ENSG00000260233 ENSG00000260239 ENSG00000260240 ENSG00000260249 ENSG00000260265 ENSG00000260274 ENSG00000260281 ENSG00000260282 ENSG00000260285 ENSG00000260290 ENSG00000260302 ENSG00000260308 ENSG00000260326
ENSG00000260338 ENSG00000260340 ENSG00000260341 ENSG00000260342 ENSG00000260347 ENSG00000260350 ENSG00000260352 ENSG00000260371 ENSG00000260382 ENSG00000260395 ENSG00000260403 ENSG00000260404 ENSG00000260410 ENSG00000260411 ENSG00000260420 ENSG00000260430 ENSG00000260440 ENSG00000260441 ENSG00000260443 ENSG00000260451 ENSG00000260455 ENSG00000260472 ENSG00000260475 ENSG00000260479 ENSG00000260483
ENSG00000260493 ENSG00000260498 ENSG00000260519 ENSG00000260521 ENSG00000260526 ENSG00000260537 ENSG00000260545 ENSG00000260549 ENSG00000260565 ENSG00000260572 ENSG00000260576 ENSG00000260584 ENSG00000260608 ENSG00000260622 ENSG00000260641 ENSG00000260657 ENSG00000260658 ENSG00000260664 ENSG00000260668 ENSG00000260669 ENSG00000260678 ENSG00000260702 ENSG00000260714 ENSG00000260729 ENSG00000260735
ENSG00000260742 ENSG00000260769 ENSG00000260774 ENSG00000260776 ENSG00000260778 ENSG00000260782 ENSG00000260803 ENSG00000260806 ENSG00000260812 ENSG00000260836 ENSG00000260837 ENSG00000260848 ENSG00000260851 ENSG00000260861 ENSG00000260870 ENSG00000260874 ENSG00000260882 ENSG00000260889 ENSG00000260892 ENSG00000260899 ENSG00000260900 ENSG00000260908 ENSG00000260910 ENSG00000260914 ENSG00000260924
ENSG00000260927 ENSG00000260932 ENSG00000260943 ENSG00000260944 ENSG00000260976 ENSG00000260991 ENSG00000260992 ENSG00000261002 ENSG00000261017 ENSG00000261029 ENSG00000261045 ENSG00000261054 ENSG00000261056 ENSG00000261067 ENSG00000261071 ENSG00000261072 ENSG00000261077 ENSG00000261080 ENSG00000261092 ENSG00000261130 ENSG00000261147 ENSG00000261190 ENSG00000261197 ENSG00000261202 ENSG00000261208
ENSG00000261215 ENSG00000261220 ENSG00000261226 ENSG00000261233 ENSG00000261239 ENSG00000261242 ENSG00000261245 ENSG00000261259 ENSG00000261265 ENSG00000261299 ENSG00000261303 ENSG00000261313 ENSG00000261332 ENSG00000261333 ENSG00000261348 ENSG00000261349 ENSG00000261356 ENSG00000261369 ENSG00000261395 ENSG00000261416 ENSG00000261419 ENSG00000261420 ENSG00000261423 ENSG00000261427 ENSG00000261431
ENSG00000261437 ENSG00000261439 ENSG00000261448 ENSG00000261457 ENSG00000261458 ENSG00000261459 ENSG00000261461 ENSG00000261471 ENSG00000261472 ENSG00000261485 ENSG00000261487 ENSG00000261496 ENSG00000261514 ENSG00000261548 ENSG00000261549 ENSG00000261553 ENSG00000261559 ENSG00000261574 ENSG00000261575 ENSG00000261582 ENSG00000261590 ENSG00000261595 ENSG00000261606 ENSG00000261608 ENSG00000261611
ENSG00000261614 ENSG00000261635 ENSG00000261645 ENSG00000261647 ENSG00000261666 ENSG00000261691 ENSG00000261714 ENSG00000261717 ENSG00000261719 ENSG00000261727 ENSG00000261761 ENSG00000261778 ENSG00000261793 ENSG00000261800 ENSG00000261804 ENSG00000261832 ENSG00000261864 ENSG00000261884 ENSG00000261886 ENSG00000262001 ENSG00000262067 ENSG00000262097 ENSG00000262099 ENSG00000262120 ENSG00000262222
ENSG00000262235 ENSG00000262271 ENSG00000262294 ENSG00000262302 ENSG00000262304 ENSG00000262316 ENSG00000262384 ENSG00000262402 ENSG00000262420 ENSG00000262434 ENSG00000262470 ENSG00000262481 ENSG00000262539 ENSG00000262560 ENSG00000262583 ENSG00000262587 ENSG00000262633 ENSG00000262651 ENSG00000262660 ENSG00000262670 ENSG00000262678 ENSG00000262681 ENSG00000262691 ENSG00000262703 ENSG00000262708
ENSG00000262728 ENSG00000262759 ENSG00000262772 ENSG00000262777 ENSG00000262801 ENSG00000262810 ENSG00000262831 ENSG00000262855 ENSG00000262879 ENSG00000262903 ENSG00000262920 ENSG00000262953 ENSG00000262959 ENSG00000262962 ENSG00000263013 ENSG00000263017 ENSG00000263020 ENSG00000263045 ENSG00000263063 ENSG00000263082 ENSG00000263096 ENSG00000263125 ENSG00000263126 ENSG00000263146 ENSG00000263179
ENSG00000263199 ENSG00000263212 ENSG00000263219 ENSG00000263237 ENSG00000263293 ENSG00000263300 ENSG00000263307 ENSG00000263312 ENSG00000263345 ENSG00000263366 ENSG00000263369 ENSG00000263370 ENSG00000263460 ENSG00000263482 ENSG00000263551 ENSG00000263585 ENSG00000263604 ENSG00000263606 ENSG00000263620 ENSG00000263627 ENSG00000263682 ENSG00000263709 ENSG00000263731 ENSG00000263788 ENSG00000263798
ENSG00000263809 ENSG00000263884 ENSG00000263917 ENSG00000263934 ENSG00000263958 ENSG00000263963 ENSG00000264031 ENSG00000264057 ENSG00000264058 ENSG00000264070 ENSG00000264093 ENSG00000264116 ENSG00000264145 ENSG00000264148 ENSG00000264150 ENSG00000264187 ENSG00000264189 ENSG00000264245 ENSG00000264289 ENSG00000264300 ENSG00000264324 ENSG00000264340 ENSG00000264345 ENSG00000264404 ENSG00000264431
ENSG00000264443 ENSG00000264488 ENSG00000264527 ENSG00000264538 ENSG00000264545 ENSG00000264564 ENSG00000264570 ENSG00000264575 ENSG00000264589 ENSG00000264630 ENSG00000264644 ENSG00000264655 ENSG00000264659 ENSG00000264668 ENSG00000264714 ENSG00000264772 ENSG00000264813 ENSG00000264834 ENSG00000264845 ENSG00000264860 ENSG00000264914 ENSG00000264920 ENSG00000264943 ENSG00000264970 ENSG00000265008
ENSG00000265015 ENSG00000265028 ENSG00000265099 ENSG00000265118 ENSG00000265125 ENSG00000265136 ENSG00000265170 ENSG00000265179 ENSG00000265257 ENSG00000265293 ENSG00000265313 ENSG00000265342 ENSG00000265356 ENSG00000265402 ENSG00000265428 ENSG00000265451 ENSG00000265460 ENSG00000265469 ENSG00000265545 ENSG00000265574 ENSG00000265690 ENSG00000265758 ENSG00000265794 ENSG00000265798 ENSG00000265799
ENSG00000265815 ENSG00000265818 ENSG00000265853 ENSG00000265883 ENSG00000265888 ENSG00000265897 ENSG00000265907 ENSG00000265934 ENSG00000265982 ENSG00000266013 ENSG00000266036 ENSG00000266050 ENSG00000266086 ENSG00000266101 ENSG00000266120 ENSG00000266149 ENSG00000266202 ENSG00000266208 ENSG00000266256 ENSG00000266283 ENSG00000266296 ENSG00000266302 ENSG00000266312 ENSG00000266356 ENSG00000266364
ENSG00000266373 ENSG00000266441 ENSG00000266448 ENSG00000266473 ENSG00000266501 ENSG00000266561 ENSG00000266575 ENSG00000266604 ENSG00000266648 ENSG00000266673 ENSG00000266718 ENSG00000266736 ENSG00000266771 ENSG00000266774 ENSG00000266824 ENSG00000266844 ENSG00000266865 ENSG00000266885 ENSG00000266891 ENSG00000266899 ENSG00000266904 ENSG00000266907 ENSG00000266913 ENSG00000266920 ENSG00000266929
ENSG00000266933 ENSG00000266950 ENSG00000266953 ENSG00000266955 ENSG00000266959 ENSG00000266960 ENSG00000266969 ENSG00000266978 ENSG00000266981 ENSG00000266984 ENSG00000266989 ENSG00000266994 ENSG00000267001 ENSG00000267002 ENSG00000267005 ENSG00000267022 ENSG00000267036 ENSG00000267047 ENSG00000267048 ENSG00000267059 ENSG00000267063 ENSG00000267084 ENSG00000267097 ENSG00000267110 ENSG00000267120
ENSG00000267121 ENSG00000267125 ENSG00000267129 ENSG00000267140 ENSG00000267142 ENSG00000267144 ENSG00000267146 ENSG00000267147 ENSG00000267148 ENSG00000267150 ENSG00000267153 ENSG00000267157 ENSG00000267162 ENSG00000267166 ENSG00000267173 ENSG00000267174 ENSG00000267179 ENSG00000267185 ENSG00000267188 ENSG00000267191 ENSG00000267199 ENSG00000267209 ENSG00000267220 ENSG00000267227 ENSG00000267228
ENSG00000267239 ENSG00000267241 ENSG00000267245 ENSG00000267261 ENSG00000267265 ENSG00000267268 ENSG00000267269 ENSG00000267278 ENSG00000267280 ENSG00000267282 ENSG00000267287 ENSG00000267292 ENSG00000267299 ENSG00000267303 ENSG00000267312 ENSG00000267314 ENSG00000267315 ENSG00000267317 ENSG00000267321 ENSG00000267322 ENSG00000267324 ENSG00000267325 ENSG00000267332 ENSG00000267334 ENSG00000267335
ENSG00000267336 ENSG00000267340 ENSG00000267348 ENSG00000267352 ENSG00000267359 ENSG00000267360 ENSG00000267371 ENSG00000267375 ENSG00000267376 ENSG00000267383 ENSG00000267384 ENSG00000267385 ENSG00000267389 ENSG00000267395 ENSG00000267396 ENSG00000267400 ENSG00000267404 ENSG00000267409 ENSG00000267416 ENSG00000267417 ENSG00000267418 ENSG00000267422 ENSG00000267426 ENSG00000267432 ENSG00000267436
ENSG00000267441 ENSG00000267446 ENSG00000267452 ENSG00000267456 ENSG00000267463 ENSG00000267472 ENSG00000267475 ENSG00000267477 ENSG00000267487 ENSG00000267506 ENSG00000267518 ENSG00000267519 ENSG00000267526 ENSG00000267530 ENSG00000267532 ENSG00000267533 ENSG00000267550 ENSG00000267552 ENSG00000267559 ENSG00000267561 ENSG00000267570 ENSG00000267581 ENSG00000267582 ENSG00000267583 ENSG00000267591
ENSG00000267592 ENSG00000267594 ENSG00000267597 ENSG00000267598 ENSG00000267609 ENSG00000267618 ENSG00000267623 ENSG00000267624 ENSG00000267629 ENSG00000267634 ENSG00000267640 ENSG00000267642 ENSG00000267648 ENSG00000267652 ENSG00000267653 ENSG00000267654 ENSG00000267656 ENSG00000267658 ENSG00000267662 ENSG00000267676 ENSG00000267681 ENSG00000267691 ENSG00000267699 ENSG00000267706 ENSG00000267712
ENSG00000267714 ENSG00000267717 ENSG00000267733 ENSG00000267737 ENSG00000267740 ENSG00000267742 ENSG00000267748 ENSG00000267750 ENSG00000267751 ENSG00000267760 ENSG00000267764 ENSG00000267765 ENSG00000267767 ENSG00000267768 ENSG00000267775 ENSG00000267778 ENSG00000267779 ENSG00000267799 ENSG00000267827 ENSG00000267852 ENSG00000267858 ENSG00000267881 ENSG00000267895 ENSG00000267905 ENSG00000267920
ENSG00000267952 ENSG00000267980 ENSG00000267986 ENSG00000267990 ENSG00000268034 ENSG00000268049 ENSG00000268053 ENSG00000268061 ENSG00000268067 ENSG00000268107 ENSG00000268133 ENSG00000268140 ENSG00000268148 ENSG00000268149 ENSG00000268153 ENSG00000268157 ENSG00000268163 ENSG00000268173 ENSG00000268186 ENSG00000268230 ENSG00000268266 ENSG00000268267 ENSG00000268279 ENSG00000268336 ENSG00000268361
ENSG00000268364 ENSG00000268400 ENSG00000268434 ENSG00000268465 ENSG00000268510 ENSG00000268518 ENSG00000268543 ENSG00000268564 ENSG00000268575 ENSG00000268581 ENSG00000268582 ENSG00000268595 ENSG00000268614 ENSG00000268643 ENSG00000268660 ENSG00000268723 ENSG00000268729 ENSG00000268731 ENSG00000268744 ENSG00000268750 ENSG00000268751 ENSG00000268758 ENSG00000268784 ENSG00000268790 ENSG00000268797
ENSG00000268804 ENSG00000268823 ENSG00000268849 ENSG00000268858 ENSG00000268864 ENSG00000268870 ENSG00000268879 ENSG00000268889 ENSG00000268942 ENSG00000268957 ENSG00000268992 ENSG00000268997 ENSG00000269009 ENSG00000269019 ENSG00000269026 ENSG00000269028 ENSG00000269032 ENSG00000269035 ENSG00000269037 ENSG00000269038 ENSG00000269054 ENSG00000269095 ENSG00000269107 ENSG00000269110 ENSG00000269118
ENSG00000269139 ENSG00000269145 ENSG00000269148 ENSG00000269151 ENSG00000269153 ENSG00000269172 ENSG00000269179 ENSG00000269181 ENSG00000269243 ENSG00000269253 ENSG00000269303 ENSG00000269304 ENSG00000269307 ENSG00000269352 ENSG00000269383 ENSG00000269385 ENSG00000269388 ENSG00000269403 ENSG00000269458 ENSG00000269469 ENSG00000269471 ENSG00000269473 ENSG00000269476 ENSG00000269495 ENSG00000269514
ENSG00000269516 ENSG00000269533 ENSG00000269546 ENSG00000269547 ENSG00000269552 ENSG00000269580 ENSG00000269588 ENSG00000269590 ENSG00000269622 ENSG00000269646 ENSG00000269681 ENSG00000269711 ENSG00000269737 ENSG00000269741 ENSG00000269749 ENSG00000269755 ENSG00000269763 ENSG00000269800 ENSG00000269811 ENSG00000269848 ENSG00000269859 ENSG00000269896 ENSG00000269921 ENSG00000269945 ENSG00000269954
ENSG00000269961 ENSG00000269966 ENSG00000269968 ENSG00000269998 ENSG00000270008 ENSG00000270024 ENSG00000270067 ENSG00000270069 ENSG00000270084 ENSG00000270090 ENSG00000270111 ENSG00000270136 ENSG00000270149 ENSG00000270160 ENSG00000270166 ENSG00000270177 ENSG00000270202 ENSG00000270223 ENSG00000270228 ENSG00000270244 ENSG00000270252 ENSG00000270257 ENSG00000270269 ENSG00000270275 ENSG00000270296
ENSG00000270299 ENSG00000270316 ENSG00000270330 ENSG00000270332 ENSG00000270342 ENSG00000270343 ENSG00000270344 ENSG00000270347 ENSG00000270378 ENSG00000270393 ENSG00000270394 ENSG00000270405 ENSG00000270411 ENSG00000270412 ENSG00000270419 ENSG00000270427 ENSG00000270433 ENSG00000270434 ENSG00000270435 ENSG00000270455 ENSG00000270475 ENSG00000270491 ENSG00000270504 ENSG00000270532 ENSG00000270533
ENSG00000270549 ENSG00000270562 ENSG00000270570 ENSG00000270578 ENSG00000270591 ENSG00000270593 ENSG00000270598 ENSG00000270604 ENSG00000270607 ENSG00000270610 ENSG00000270614 ENSG00000270623 ENSG00000270632 ENSG00000270652 ENSG00000270655 ENSG00000270666 ENSG00000270673 ENSG00000270680 ENSG00000270699 ENSG00000270705 ENSG00000270706 ENSG00000270711 ENSG00000270713 ENSG00000270714 ENSG00000270719
ENSG00000270726 ENSG00000270729 ENSG00000270745 ENSG00000270753 ENSG00000270754 ENSG00000270761 ENSG00000270775 ENSG00000270780 ENSG00000270788 ENSG00000270790 ENSG00000270799 ENSG00000270804 ENSG00000270808 ENSG00000270811 ENSG00000270814 ENSG00000270839 ENSG00000270842 ENSG00000270846 ENSG00000270849 ENSG00000270850 ENSG00000270856 ENSG00000270865 ENSG00000270868 ENSG00000270870 ENSG00000270872
ENSG00000270874 ENSG00000270876 ENSG00000270889 ENSG00000270890 ENSG00000270896 ENSG00000270897 ENSG00000270902 ENSG00000270917 ENSG00000270929 ENSG00000270954 ENSG00000270957 ENSG00000270960 ENSG00000270966 ENSG00000270969 ENSG00000270976 ENSG00000270977 ENSG00000270980 ENSG00000270982 ENSG00000270987 ENSG00000270993 ENSG00000270997 ENSG00000271002 ENSG00000271013 ENSG00000271018 ENSG00000271022
ENSG00000271027 ENSG00000271040 ENSG00000271047 ENSG00000271063 ENSG00000271071 ENSG00000271077 ENSG00000271078 ENSG00000271086 ENSG00000271099 ENSG00000271109 ENSG00000271119 ENSG00000271134 ENSG00000271138 ENSG00000271149 ENSG00000271163 ENSG00000271173 ENSG00000271180 ENSG00000271181 ENSG00000271192 ENSG00000271196 ENSG00000271200 ENSG00000271215 ENSG00000271219 ENSG00000271220 ENSG00000271230
ENSG00000271232 ENSG00000271240 ENSG00000271253 ENSG00000271283 ENSG00000271307 ENSG00000271309 ENSG00000271318 ENSG00000271333 ENSG00000271335 ENSG00000271340 ENSG00000271355 ENSG00000271361 ENSG00000271365 ENSG00000271370 ENSG00000271380 ENSG00000271385 ENSG00000271395 ENSG00000271397 ENSG00000271414 ENSG00000271418 ENSG00000271430 ENSG00000271443 ENSG00000271456 ENSG00000271462 ENSG00000271466
ENSG00000271474 ENSG00000271477 ENSG00000271484 ENSG00000271490 ENSG00000271495 ENSG00000271499 ENSG00000271519 ENSG00000271536 ENSG00000271538 ENSG00000271547 ENSG00000271558 ENSG00000271559 ENSG00000271569 ENSG00000271576 ENSG00000271578 ENSG00000271581 ENSG00000271606 ENSG00000271631 ENSG00000271654 ENSG00000271664 ENSG00000271680 ENSG00000271681 ENSG00000271697 ENSG00000271698 ENSG00000271707
ENSG00000271711 ENSG00000271714 ENSG00000271727 ENSG00000271741 ENSG00000271749 ENSG00000271779 ENSG00000271784 ENSG00000271810 ENSG00000271849 ENSG00000271853 ENSG00000271855 ENSG00000271857 ENSG00000271880 ENSG00000271888 ENSG00000271894 ENSG00000271918 ENSG00000271938 ENSG00000271949 ENSG00000271959 ENSG00000271980 ENSG00000271991 ENSG00000272053 ENSG00000272057 ENSG00000272078 ENSG00000272081
ENSG00000272086 ENSG00000272104 ENSG00000272135 ENSG00000272139 ENSG00000272145 ENSG00000272146 ENSG00000272154 ENSG00000272162 ENSG00000272164 ENSG00000272166 ENSG00000272170 ENSG00000272172 ENSG00000272192 ENSG00000272195 ENSG00000272205 ENSG00000272250 ENSG00000272259 ENSG00000272269 ENSG00000272273 ENSG00000272274 ENSG00000272277 ENSG00000272282 ENSG00000272297 ENSG00000272298 ENSG00000272374
ENSG00000272384 ENSG00000272410 ENSG00000272438 ENSG00000272442 ENSG00000272446 ENSG00000272455 ENSG00000272459 ENSG00000272476 ENSG00000272502 ENSG00000272523 ENSG00000272524 ENSG00000272525 ENSG00000272556 ENSG00000272562 ENSG00000272617 ENSG00000272619 ENSG00000272639 ENSG00000272645 ENSG00000272647 ENSG00000272657 ENSG00000272662 ENSG00000272663 ENSG00000272677 ENSG00000272679 ENSG00000272692
ENSG00000272693 ENSG00000272694 ENSG00000272710 ENSG00000272721 ENSG00000272734 ENSG00000272741 ENSG00000272752 ENSG00000272762 ENSG00000272772 ENSG00000272789 ENSG00000272801 ENSG00000272822 ENSG00000272853 ENSG00000272865 ENSG00000272869 ENSG00000272884 ENSG00000272888 ENSG00000272894 ENSG00000272896 ENSG00000272897 ENSG00000272911 ENSG00000272916 ENSG00000272921 ENSG00000272927 ENSG00000272931
ENSG00000272933 ENSG00000272967 ENSG00000272969 ENSG00000272980 ENSG00000272989 ENSG00000272994 ENSG00000273004 ENSG00000273015 ENSG00000273025 ENSG00000273046 ENSG00000273047 ENSG00000273049 ENSG00000273062 ENSG00000273066 ENSG00000273084 ENSG00000273106 ENSG00000273112 ENSG00000273129 ENSG00000273137 ENSG00000273142 ENSG00000273151 ENSG00000273154 ENSG00000273155 ENSG00000273167 ENSG00000273179
ENSG00000273184 ENSG00000273189 ENSG00000273217 ENSG00000273244 ENSG00000273249 ENSG00000273257 ENSG00000273269 ENSG00000273270 ENSG00000273272 ENSG00000273291 ENSG00000273297 ENSG00000273299 ENSG00000273331 ENSG00000273340 ENSG00000273341 ENSG00000273345 ENSG00000273432 ENSG00000273433 ENSG00000273444 ENSG00000273472 ENSG00000273484 ENSG00000273485 ENSG00000273512 ENSG00000273537 ENSG00000273571
ENSG00000273586 ENSG00000273596 ENSG00000273612 ENSG00000273618 ENSG00000273623 ENSG00000273628 ENSG00000273637 ENSG00000273654 ENSG00000273674 ENSG00000273677 ENSG00000273701 ENSG00000273712 ENSG00000273720 ENSG00000273724 ENSG00000273731 ENSG00000273734 ENSG00000273767 ENSG00000273784 ENSG00000273796 ENSG00000273800 ENSG00000273812 ENSG00000273870 ENSG00000273904 ENSG00000273908 ENSG00000273957
ENSG00000273961 ENSG00000273988 ENSG00000273998 ENSG00000274055 ENSG00000274075 ENSG00000274086 ENSG00000274114 ENSG00000274121 ENSG00000274150 ENSG00000274154 ENSG00000274167 ENSG00000274225 ENSG00000274245 ENSG00000274256 ENSG00000274259 ENSG00000274265 ENSG00000274269 ENSG00000274272 ENSG00000274293 ENSG00000274299 ENSG00000274310 ENSG00000274317 ENSG00000274322 ENSG00000274326 ENSG00000274347
ENSG00000274353 ENSG00000274396 ENSG00000274397 ENSG00000274420 ENSG00000274430 ENSG00000274468 ENSG00000274481 ENSG00000274500 ENSG00000274520 ENSG00000274547 ENSG00000274569 ENSG00000274594 ENSG00000274605 ENSG00000274647 ENSG00000274693 ENSG00000274702 ENSG00000274717 ENSG00000274721 ENSG00000274732 ENSG00000274740 ENSG00000274748 ENSG00000274760 ENSG00000274769 ENSG00000274775 ENSG00000274798
ENSG00000274817 ENSG00000274823 ENSG00000274832 ENSG00000274836 ENSG00000274864 ENSG00000274874 ENSG00000274884 ENSG00000274915 ENSG00000274922 ENSG00000274934 ENSG00000274973 ENSG00000274977 ENSG00000275015 ENSG00000275038 ENSG00000275069 ENSG00000275106 ENSG00000275110 ENSG00000275130 ENSG00000275134 ENSG00000275157 ENSG00000275161 ENSG00000275198 ENSG00000275206 ENSG00000275210 ENSG00000275294
ENSG00000275312 ENSG00000275320 ENSG00000275328 ENSG00000275348 ENSG00000275361 ENSG00000275372 ENSG00000275381 ENSG00000275386 ENSG00000275395 ENSG00000275406 ENSG00000275437 ENSG00000275468 ENSG00000275503 ENSG00000275515 ENSG00000275527 ENSG00000275540 ENSG00000275559 ENSG00000275585 ENSG00000275613 ENSG00000275630 ENSG00000275634 ENSG00000275645 ENSG00000275646 ENSG00000275656 ENSG00000275666
ENSG00000275674 ENSG00000275675 ENSG00000275693 ENSG00000275733 ENSG00000275756 ENSG00000275772 ENSG00000275801 ENSG00000275827 ENSG00000275834 ENSG00000275839 ENSG00000275871 ENSG00000275875 ENSG00000275906 ENSG00000275908 ENSG00000275915 ENSG00000275942 ENSG00000275945 ENSG00000275948 ENSG00000276048 ENSG00000276067 ENSG00000276087 ENSG00000276089 ENSG00000276105 ENSG00000276107 ENSG00000276116
ENSG00000276141 ENSG00000276150 ENSG00000276185 ENSG00000276189 ENSG00000276206 ENSG00000276208 ENSG00000276210 ENSG00000276225 ENSG00000276229 ENSG00000276302 ENSG00000276385 ENSG00000276386 ENSG00000276388 ENSG00000276412 ENSG00000276413 ENSG00000276418 ENSG00000276428 ENSG00000276431 ENSG00000276470 ENSG00000276494 ENSG00000276496 ENSG00000276528 ENSG00000276530 ENSG00000276535 ENSG00000276538
ENSG00000276570 ENSG00000276586 ENSG00000276609 ENSG00000276670 ENSG00000276673 ENSG00000276675 ENSG00000276680 ENSG00000276685 ENSG00000276706 ENSG00000276718 ENSG00000276722 ENSG00000276771 ENSG00000276784 ENSG00000276805 ENSG00000276859 ENSG00000276868 ENSG00000276873 ENSG00000276892 ENSG00000276949 ENSG00000276958 ENSG00000276963 ENSG00000276991 ENSG00000277013 ENSG00000277035 ENSG00000277040
ENSG00000277072 ENSG00000277081 ENSG00000277108 ENSG00000277112 ENSG00000277119 ENSG00000277142 ENSG00000277143 ENSG00000277188 ENSG00000277192 ENSG00000277227 ENSG00000277252 ENSG00000277269 ENSG00000277288 ENSG00000277311 ENSG00000277324 ENSG00000277349 ENSG00000277357 ENSG00000277422 ENSG00000277426 ENSG00000277427 ENSG00000277444 ENSG00000277460 ENSG00000277466 ENSG00000277469 ENSG00000277479

Factor: ERG (ETS transcription factor ERG)
